GTPBP2 (Homo sapiens): relations recorded in curated interaction databases

GTPBP2 interacts with ACE2 (BioGRID) [PMID 37499664]; BRPF3 (BioGRID) [PMID 31753913]; CFH (BioGRID) [PMID 34943047]; CHRM3 (IntAct/BioGRID) [PMID 28514442, 33961781]; CLK2 (IntAct/BioGRID) [PMID 32296183]; CUL3 (BioGRID) [PMID 35563538]; CUL7 (BioGRID) [PMID 31343991]; CUL9 (BioGRID) [PMID 31343991]; DCP2 (BioGRID) [PMID 24778252]; DNAJC12 (BioGRID) [PMID 33961781]; E2F3 (IntAct) [PMID 22157815]; GPIHBP1 (BioGRID) [PMID 33961781]; GPN3 (IntAct/BioGRID) [PMID 32296183]; GRAMD1B (IntAct/BioGRID) [PMID 28514442, 33961781]; HNRNPCL2 (BioGRID) [PMID 33961781]; HNRNPU (IntAct/BioGRID) [PMID 26496610]; IFI30 (IntAct/BioGRID) [PMID 26186194, 28514442, 33961781]; IGFBP1 (IntAct/BioGRID) [PMID 28514442, 33961781]; IGFL3 (BioGRID) [PMID 33961781]; IQCF1 (IntAct/BioGRID) [PMID 28514442]; IRF5 (IntAct/BioGRID) [PMID 21903422]; KDM1A (IntAct/BioGRID) [PMID 23455924]; LMNB2 (BioGRID) [PMID 33961781]; MUC20 (IntAct/BioGRID) [PMID 28514442]; MYCN (BioGRID) [PMID 35013218].
GTPBP2 interacts with NXF1 (IntAct/BioGRID) [PMID 32296183]; OC90 (BioGRID) [PMID 33961781]; PICK1 (IntAct/BioGRID) [PMID 32296183]; PLD6 (BioGRID) [PMID 35007762]; PLEKHA4 (BioGRID) [PMID 31091453]; PLEKHF2 (IntAct/BioGRID) [PMID 32296183]; PLEKHO1 (IntAct/BioGRID) [PMID 28514442, 33961781]; PMEL (IntAct/BioGRID) [PMID 28514442, 33961781]; POLH (IntAct/BioGRID) [PMID 26496610]; PRKN (BioGRID) [PMID 35509820]; PRMT5 (IntAct/BioGRID) [PMID 23455924]; PRMT6 (IntAct/BioGRID) [PMID 23455924]; PROSER2 (IntAct/BioGRID) [PMID 28514442, 33961781]; PSMB1 (IntAct/BioGRID) [PMID 32296183]; RAB11A (IntAct/BioGRID) [PMID 26496610]; RBMS2 (BioGRID) [PMID 33961781]; RIGI (BioGRID) [PMID 32513696]; RNASE3 (IntAct/BioGRID) [PMID 28514442, 33961781]; RPL10 (IntAct/BioGRID) [PMID 26496610]; RPL4 (BioGRID) [PMID 33961781]; SAR1B (BioGRID) [PMID 35844135]; SNRNP70 (IntAct/BioGRID) [PMID 32296183]; SUV39H1 (IntAct/BioGRID) [PMID 23455924]; TRIM66 (BioGRID) [PMID 31753913]; TXN2 (IntAct/BioGRID) [PMID 32296183].
GTPBP2 interacts with UBE3D (IntAct/BioGRID) [PMID 28514442, 33961781]; ZNF467 (BioGRID) [PMID 33961781]; ZNF48 (BioGRID) [PMID 33961781].